GOBP_REGULATION_OF_POSTSYNAPTIC_MEMBRANE_ORGANIZATION
Mus musculus, MSigDB 2026.2.Mm, GO biological process

regulation of postsynaptic membrane organization

Exact source: GO:1901626

Members (11):
- Rapsn (receptor-associated protein of the synapse)
- Nsf (N-ethylmaleimide sensitive fusion protein)
- Zdhhc2 (zinc finger, DHHC domain containing 2)
- Grip2 (glutamate receptor interacting protein 2)
- Git1 (GIT ArfGAP 1)
- Snx27 (sorting nexin family member 27)
- Dlg4 (discs large MAGUK scaffold protein 4)
- Ssh1 (slingshot protein phosphatase 1)
- Apoe (apolipoprotein E)
- Ppfia1 (protein tyrosine phosphatase, receptor type, f polypeptide (PTPRF), interacting protein (liprin), alpha 1)
- Pick1 (protein interacting with C kinase 1)
